Organism: Schizosaccharomyces pombe
Source: Gene Ontology annotations
Aspect: biological process
Evidence codes: EXP inferred from experiment; IBA biological aspect of ancestor; IDA direct assay; IEA electronic annotation; IGI genetic interaction; IMP mutant phenotype; ISO sequence orthology

Genes annotated directly (14):
- ctf8 (DNA replication factor C complex subunit Ctf8): involved in, IEA; ISO
- dcc1 (Ctf18 RFC-like complex subunit Dcc1): involved in, IEA; ISO
- eso1 (mitotic cohesin N-acetyltransferase/DNA polymerase eta Eso1 fusion protein): involved in, IMP PMID:10779336; IGI with wpl1 (happens during mitotic G2 phase) PMID:21300781; IGI with wpl1 (happens during mitotic S phase) PMID:21300781; IEA
- mis4 (adherin Mis4): involved in, IDA PMID:24291789; IDA PMID:26583750; IDA PMID:26687354; IMP PMID:29358048; 2 more
- naa50 (NatA N-acetyltransferase subunit Naa50): involved in, IBA
- pds5: involved in, IMP (happens during mitotic G2 phase) PMID:11598020; IMP PMID:11861765; IDA PMID:26687354; IEA; 1 more
- psc3 (mitotic cohesin complex non-SMC subunit Psc3): involved in, IMP PMID:11069892; IDA PMID:24291789
- psm1 (cohesin subunit Psm1): involved in, IMP PMID:11069892; IDA PMID:24291789; IMP PMID:26583750; IMP PMID:29358048; 1 more
- psm3 (cohesin subunit Psm3): involved in, IMP PMID:11069892; IMP (happens during mitotic G2 phase) PMID:21300781; IMP (happens during mitotic S phase) PMID:21300781; IDA PMID:24291789; 5 more
- rad21 (mitotic cohesin complex non-SMC subunit Rad21): involved in, IMP PMID:10779336; IMP (happens during mitotic M phase) PMID:19948483; IDA PMID:24291789; IMP PMID:26583750; 3 more
- snf21 (RSC-type complex ATPase Snf21): involved in, IMP PMID:32277274
- sor1 (sororin): involved in, EXP PMID:38830897
- ssl3 (cohesin loading factor Ssl3): involved in, IMP PMID:16682348; IMP PMID:18079700; IDA PMID:24291789; IDA PMID:26583750; 3 more
- wpl1 (WAPL family protein): involved in, IMP (happens during mitotic G2 phase) PMID:18079700; IMP PMID:21300781; IDA PMID:26687354; EXP PMID:31072933

Further genes annotated to more specific terms (3):
- sgo2 (shugoshin Sgo2)
- SPOM_SPAC9G1.08C (phospholipase)
- swi6 (heterochromatin (HP1) family chromodomain protein Swi6)

GO term: mitotic sister chromatid cohesion
The cell cycle process in which the sister chromatids of a replicated chromosome are joined along the entire length of the chromosome, from their formation in S phase through metaphase during a mitotic cell cycle. This cohesion cycle is critical for high fidelity chromosome transmission.
Identifier: GO:0007064
Parent terms: is a sister chromatid cohesion
Child terms with annotated genes: establishment of mitotic sister chromatid cohesion (7); maintenance of mitotic sister chromatid cohesion (2); mitotic sister chromatid cohesion, centromeric (3)
